Disease: Dianzani autoimmune lymphoproliferative syndrome
Species: Homo sapiens
Database: DisGeNET, all sources
UMLS: C2931071
Class: Disease or Syndrome

Score below 0.1, mostly text-mined (7):
- SPP1 (secreted phosphoprotein 1)
- APCS (amyloid P component, serum)
- IL17A (interleukin 17A)
- SH2D1A (SH2 domain containing 1A)
- TIMP1 (TIMP metallopeptidase inhibitor 1)
- IL17F (interleukin 17F)
- UNC13D (unc-13 homolog D)
